Organism: Homo sapiens
Source: miEAA, miRTarBase mature

microRNAs (9):
hsa-miR-192-5p, hsa-miR-6818-5p, hsa-miR-606, hsa-miR-4693-5p, hsa-miR-4738-3p, hsa-miR-4318, hsa-miR-892a, hsa-miR-580-3p, hsa-miR-335-5p

microRNA set: DUSP16
